Organism: Homo sapiens
Source: Gene Ontology annotations
Aspect: molecular function
Evidence codes: EXP inferred from experiment; IBA biological aspect of ancestor; IDA direct assay; IEA electronic annotation

Genes annotated directly (5):
- ERO1A (endoplasmic reticulum oxidoreductase 1 alpha): enables, EXP PMID:11707400; EXP PMID:29858230; IEA
- ERO1B (endoplasmic reticulum oxidoreductase 1 beta): enables, EXP PMID:11707400; EXP PMID:21091435; IEA
- GFER (growth factor, augmenter of liver regeneration): enables, EXP PMID:20593814; EXP PMID:22224850; IEA; IBA
- QSOX1: enables, IDA PMID:17331072; IDA PMID:18393449; IEA; IBA
- QSOX2: enables, IEA; IBA

GO term: flavin-dependent sulfhydryl oxidase activity
Catalysis of the reaction: [protein]-dithiol + O2 = [protein]-disulfide + H2O2 using FAD as a cofactor, leading to formation of disulfide bridges in proteins.
Identifier: GO:0016971
Synonyms: flavin-linked sulfhydryl oxidase activity
Parent terms: is a protein-disulfide reductase activity; is a thiol oxidase activity
